SMG1P5 (Homo sapiens): relations recorded in curated interaction databases

SMG1P5 interacts with TRIM25 (BioGRID) [PMID 29117863].